PMC3470785-NIHMS377161-supplement-3.pdf-104-C11orf9 MYRF
Homo sapiens, Enrichr library Rummagene transcription factors

Study: PMC3470785
Set type: gene sets mined from supplementary tables of open-access papers
Resource: https://rummagene.com/

Genes (43):
AKAP3, ATRN, CHST3, CNOT1, CORT, COX5A, DCC, DUSP7, ELOVL6, GTF2B, HOXA6, HSD17B10, ITPR1, KAT2A, KCNV1, KIF5A, KIF9, KRT5, MAML2, MISP, NCKIPSD, PCDHB11, PCDHB12, PIGO, PLA2G6,
PPARA, PRR3, PRUNE1, RAB31, RITA1, SLAMF8, SLC17A6, ST3GAL6, TACR3, TAF6, UGT2B10, UGT2B11, UGT2B15, UGT2B17, UGT2B28, UGT2B4, UGT2B7, VTI1B
